Organism: Homo sapiens
Source: Probes & Drugs

Targets (5):
- AMPC: biochemical pActivity 5.75
- CTDSP1 (CTD small phosphatase 1): biochemical pActivity 5.46
- MAPT (microtubule associated protein tau): biochemical pActivity 5.28
- RECQL (RecQ like helicase): biochemical pActivity 5.35
- RORC (RAR related orphan receptor C): biochemical pActivity 4.45

Compound: PD232057
